Transcription factor: ZNF705D (zinc finger protein 705D)
Species: Homo sapiens
Database: ChEA3 tissue library, lymphatic
Content: genes co-expressed with the factor in samples of this tissue

Co-expressed genes (300):
AGGF1P4, MRPL48P1, RP11-723C11.2, RP11-735A19.2, OR5BR1P, USP8P1, CD101, IGLVVII-41-1, DPP3P2, OR6C3, PRSS2, OR9G2P, RP13-13A3.1, ACTN3, ATP5F1AP4, SUPT20HL2, SNAPC5P1, AC006153.3, AP000648.3, SYT14P1, RP11-618M23.1, CIB3, RP11-364P2.2, NOS2P4, AC097533.1,
CCL3P1, MBL3P, CTC-490E21.12, RP11-32B5.5, KRTAP10-1, RP11-548K12.7, SLC25A51P1, DPPA2P3, KRTAP12-1, RP11-426L16.10, RP5-1025A1.2, TRPV5, PAK1, RP11-98F19.1, LL22NC03-23C6.12, SPAG6, RP11-294C11.10, OR14A2, DNAJA1P2, RP11-566F5.1, GCSHP4, RP11-428F18.2, COXFA4L3, RP11-23B7.4, RP11-702F3.2,
PABPC1P5, CYCSP25, RP11-787D11.1, RP11-451F20.1, BTF3L4P3, CFTRP3, RPL23AP21, NDUFB4P12, SPMIP10, RP11-158L12.2, RP11-241F15.7, PYDC1, RP11-481A20.4, CH17-8C20.5, MYCLP2, RP11-576N17.2, OR5B12, UBC, RP3-428A13.1, RP5-892F13.2, RP11-642E20.5, AC114737.3, RP11-408E1.1, FERD3L, LSM3P2,
AC005351.1, LCE3C, CHRNA9, GS1-388B5.8, RP11-12D5.4, ADAM20P2, SMCO4, RP11-702L6.1, SNX33P1, KRT8P7, CTC-311G1.2, CD160, GAPDHP36, MBD3L1, DNAJA1P1, ZAR1L, RP11-637O19.3, TRGV11, DUX4L52, OR2A42, OR5H14, SALL4P6, OR7D4, CTC-308K20.3, CH17-13I23.3,
SIRPD, AC136612.1, OR10Y1P, CCR1, CDX2, CCL3L1, SERPINA13P, NCAM1, GTF2IP8, RP11-788A1.1, RFPL3, SAPCD2P4, RP11-432M8.8, RP1-169I5.4, PRYP4, CYP2G2P, RP11-1109M24.12, RP11-72I18.1, OR5A1, RP11-1217F2.1, MTATP6P15, NDUFS5P3, AGAP14P, IDI1, SAMM50P1,
SMARCE1P7, OR4A5, OR5BB1P, RP11-368M16.9, RP3-407E4.2, RP11-227D13.2, CTC-209L16.1, DAQB-331I12.15, CACNG3, RP1-66C13.1, RP11-524L6.4, USP9YP9, CTD-2501O3.2, CCL20, RP11-484D4.3, SPATA8, CD86, DRICH1, LRRC34P1, NARS1P2, PPIAP25, AC018755.18, RP11-231I13.2, AP000438.4, RPSAP35,
RP11-506K19.1, VN2R1P, AC108938.3, LAP3, KRT90P, MOXD2P, AC073310.4, RP11-570J4.1, MTND6P12, TSPEAR, GIMD1, VN1R40P, GNGT2, CASP1, RP11-114H7.2, RP11-758H6.1, FGF4, AC006335.2, ADAM30, CDCP1, SCDP1, PDE4DIPP4, LSP1P2, OR5K1, OR2AT2P,
RSU1P3, RP11-790J24.2, FDPSP4, TTC4P1, MTND2P14, PEX12P1, CETN4P, SMIM9, GTF3AP5, SEPTIN14P4, GOLGA8EP, GU182360.3, SIRPB1, OR5S1P, RP4-791K14.2, IQCF5, ERICH3, ARL2-SNX15, SUB1P2, PTCD2P1, RP11-589C21.2, RP11-857B24.3, OR4H12P, RP11-114M1.3, LILRA3,
RP11-955H22.4, OR5A2, RP11-243J16.8, PELO, HTR3E, XGY1, MBL1P, ANKRD20A9P, RP11-112J1.3, CTD-2315A10.2, AC144838.3, ACTRT3, CTD-2576D5.2, OR56A1, OR4D8P, HPRT1P1, OR51F4P, KCTD10P1, CCDC175, OOSP1, FAR2, HSPA1A, GTF2IP2, RP3-468B3.4, DNAJB1,
MIX23P2, GK2, RP1-154J13.3, RFPL4AP3, RP11-1H8.6, FAM187B2P, CST9L, GPR34, RP11-524L6.3, GAB4, C5orf67, RP11-486E2.1, RP5-1170D6.1, RP11-330M2.4, XTBD1P3, LL22NC03-30E12.13, SPATA31E3P, RP11-793L10.1, GAGE10, OR7E111P, OBP2B, RP1-192P9.1, GU182351.6, RPL7AP69, RP5-1173I20.1,
AC005255.3, RP11-366N18.2, TP53TG3HP, HAUS8P1, SYF2P2, FRG2IP, HLX, RP11-747H7.1, POTEA, TMEM207, ABHD17AP7, RP11-323C15.1, RPL23AP4, OR5AK2, RPLP0P7, RP11-69H7.4, CTD-2285G11.1, KRTAP12-3, AKAP14, KDM4D, RP1-199J3.5, SPATA31A5, CTB-180A7.8, SLC9C2, RP1-249C1.1,
OR4H6P, CCL1, RP11-195B21.3, GPAT3, AC005041.11, MTND1P5, MRPS21P3, LY6G6E, MTND5P31, STPG2, RP11-218C23.1, IGSF22, RPL23AP47, ZNF267, PPP2R2B, GJA10, RP11-495P10.9, RP11-216N21.1, OR10J1, HSPA1B, OR8T1P, SPRR2B, RP11-40F6.1, RTP1, AC008984.6
